Transcription factor: SOX14 (SRY-box transcription factor 14)
Species: Homo sapiens
Database: ChEA3 tissue library, heart
Content: genes co-expressed with the factor in samples of this tissue

Co-expressed genes (300):
TLX3, KRT75, SFN, GARIN1B, VGF, BARX1, SLC32A1, SPATA16, RESP18, ARHGAP40, SEMG1, GRM4, MAB21L4, HLA-G, SPANXC, PLAU, C7orf57, PTPRN, OR52A1, TUBB2B, GAL, STMN4, ANKRD33, PYDC1, CHRNA9,
TMPRSS11E, MAGEB17, AADACL3, RP11-88I21.1, LGALS7B, HMGA1, LYPD3, TUBB2A, NUDT15, RTBDN, LPO, GLIPR1L1, PADI3, TBXT, MROH3P, CALHM3, UPP1, GH2, SOX15, MSGN1, KCNF1, EBI3, CD164L2, SNCB, DPEP3,
GABRD, RDH8, C1orf94, ENTPD2, ST14, TAC1, POU2F3, ANO9, TRBC2, C1QL2, AF165138.7, TUBB2BP1, ENO2, RAX, CLDN7, PYY, PAEP, ZNF165, LLNLF-173C4.2, CAPG, TPSP2, EVX1, KLC3, CCDC92B, PKP3,
PALM3, SP5, TNS4, F2RL1, RBPJL, GJB3, ZIC2, UNC5A, FBXL16, GRB7, HMX1, CRB3, MMP13, GAPDHP37, MIXL1, MMP9, CTB-88F18.3, HCG4P8, RP11-44N17.1, PPP2R2C, GAPDHP63, HPDL, GAPDHP44, NECAB2, NGB,
SPINT1, CLDN3, LTB, FGF4, RP11-168P6.2, TUBB3, ALG1L7P, GAPDHP51, DLX2, CDX4, FZD10, HTR2C, B3GAT1, KRT16P1, GDAP1L1, CER1, SMIM24, TMEM132D, SYT5, MMP3, TTC9B, KIF21B, LSR, EPHA1, BAIAP3,
RTN4R, CPNE9, RPLP0P11, FAM131B, C19orf84, LCK, KREMEN2, MATK, GRIK4, AC104131.1, DENND1C, CKMT1A, CHGA, FTLP14, PRSS8, POU3F1, SLC25A3P1, MAST1, TBX6, ETV4, UBBP4, ELMO3, TUBB8P6, CYP2S1, CLMB,
GPR143, INA, WNT3A, LGALS7, SH2D3A, ACTG1, SP7, GAPDHP46, GAPDHP65, MIR9-1HG, ADGRG5, DLL3, TAGLN3, PRSS29P, CKMT1B, KRT16P3, DKK4, NOTUM, PRSS41, LMTK3, MAGEA2B, CRMP1, P2RX2, TBX1, KRT16P2,
FBXO2, RAB38, ITPR3, RPSAP49, ATP8B3, TTC9, MATN4, CDC42BPG, CTD-2311M21.2, CLDN6, CRYBG2, GAPDHP29, RPL8, RTP1, CDH1, C1DP2, COL7A1, NTS, KIF1A, GRHL3, PDE6G, PRSS57, SUSD3, WNT8A, DMRTB1,
METTL27, RPL8P2, CARMIL2, NYAP1, SPP1, CD177, LARGE2, WNT7A, EEF1A1P34, CATSPERQ, CTD-2063L20.1, PRKCZ, C10orf55, SLC7A10, SPANXB1, EPHA10, EPHX3, BCL2L12, PRR23D1, SSC4D, ACHE, PYCARD, SLC6A7, MEPE, RAB25,
CD19, GRPR, KCNN4, PLEKHG6, RP1-15D7.1, LRRC8A, MAGEA12, RPS4XP19, CLIP2, CORO2A, GRIK5, HRK, DBNDD1, KIF5C, KLHL17, RPS7P6, NAT16, OCIAD2, KDF1, OLIG2, STX3, SPANXD, KRTCAP3, GNG4, SEPHS1,
EOMES, RPL3P5, FKBP1B, NR5A1, C19orf33, DCLK1, SNAI1, MAGEB2, MYEOV, RP1-4G17.5, RP11-104D3.2, EEF1A1P38, ZNF581, CBLC, FGF17, FAM90A28P, PLEKHN1, RP11-466G12.2, RPS6KA1, CALB1, TMSB4XP8, SHISAL2B, ESPN, ADGRB1, RIT2,
KLK6, SLC4A11, KCNQ2, RP11-147K6.2, KLK13, GSC, IGFBP2, NANOGP1, PCDHA13, EEF1A1P26, L1CAM, EEF1A1P17, PRR23D2, ACTBP1, NTNG1, IL11, CRYGD, PKMP4, PAX1, RP11-329A14.2, LHX5, EEF1A1P24, TUBB8B, AP1M2, HMGA1P3
